GO0006910 phagocytosis recognition
Homo sapiens, miEAA, miRWalk GO mature

microRNAs (6):
- hsa-miR-155-5p
- hsa-miR-26b-5p
- hsa-miR-335-5p
- hsa-miR-423-5p
- hsa-miR-7-5p
- hsa-miR-9-5p
